Organism: Homo sapiens
Source: Harmonizome dataset GWASdb SNP-Disease Associations
Set type: disease
Association: gene-disease associations by manual GWAS curation
Measurement: genetic association by data aggregation from genome-wide association and other genetic association studies

Genes (369):
HLA-DRA, IL23R, STAT4, TSBP1, LPP, ATG16L1, NOTCH4, TNXB, BLTP1, OTUD3, ATXN2, ITGAM, ERBB3, BAG6, TAP2, MCCD1, CARINH, HLA-F-AS1, EHMT2, CLEC16A, HLA-DMB, C2, NAA25, CD58, NKX2-3,
ETS1, CTSH, HLA-DQA2, HLA-DQB2, HLA-DRB4, IL13, EVI5, TAGAP, ZGPAT, CFB, TNFRSF1A, TRAF1, TNFSF14, AHI1, LACC1, BTNL2, PUS10, TNIP1, HLA-DQA1, TNFAIP3, GSDMB, TNFRSF13B, CEP43, MST1, MMEL1,
BACH2, GLIS3, ANKRD55, CD86, SIRPG, IL2RA, HLA-DMA, CCR6, CD69, IFIH1, PRKD2, CYP24A1, TNPO3, METTL1, CDSN, PSORS1C1, POU5F1, CTLA4, SP140, CBLB, STAT3, PTPN2, TNFSF15, TCF19, KIF1B,
SLC30A7, BANK1, RNF5, BRD2, NCOA5, SPRED2, PPT2, CDKAL1, ZMIZ1, STAT2, LOC100506459, ITLN1, JAZF1, ATXN2L, INAVA, HORMAD2, AGAP2, SBNO2, DHX16, ICOSLG, TIMMDC1, MALT1, IGF2, CD6, PHRF1,
DKKL1, ZNF767P, MAPK1, SKAP2, ICOS, RNASEL, PXK, PLEK, PVT1, ARHGAP31, CD40, SPATA2, CD226, CLECL1, MERTK, MPV17L2, C6orf15, ADAD1, SLC15A2, UBASH3A, CIMAP1B, BATF, IL7R, CTNNA3, ZFP90,
LOC100506047, MLANA, SLC44A4, IL17REL, MACIR, FAM107A, HLA-F, RPS6KB1, KCNMA1, MANBA, ZBTB46, PRRC2A, WHR1, HSPA1L, EPS15L1, MGAT5, SKIC2, HCG22, HACE1, PRKRA, SPEF2, LOC100294145, NELFE, SAE1, AK5,
SUMF1, SNHG28, TMEM39A, MPHOSPH9, MYNN, CLSTN2, SYK, KIF21B, ARHGEF10, PVR, ZNF433, VAV2, GPC5, TRIM31, KANK1, MUCL3, ASAP1, LINC01551, LEKR1, CSMD1, NDFIP1, PDZRN4, DNAJB11, RAPGEF5, FCRL3,
RELN, RPL5, RREB1, NRXN1, MOG, C1GALT1, ALPK2, TRIM2, PLCL2, BICD1, EGFL6, CHST12, NLRP11, CARMIL1, SLC24A3, TIAM1, TOGARAM2, TLL1, PCSK5, YWHAG, MET, AXDND1, TG, KPNB1, IGF2R,
FOXO3, NCKAP5, IL12A, CPAMD8, LOC100506023, GPR75-ASB3, MXI1, SAMD12, VTI1A, SVIL, POPDC3, POU2F3, FHIT, KCNIP1, DDX39B, HSDL1, IMMP2L, ETV6, PCDH7, DIPK1A, ELMO1, PIKFYVE, ERBB4, PHACTR2, HS6ST3,
TRIM10, HDAC9, SDCBP2, NXN, DYSF, TBC1D4, CLDN14, RNF213, PARD3B, NPHP3, TNKS, EFNA5, APBB1IP, MCTP2, ADAMTS16, GRM7, DPPA2, PKIA, HEMK1, CCHCR1, MAML3, GATC, CYFIP1, NKAIN2, ALDH1A2,
EVA1A, HSD17B2, CD300A, NSD1, CASK, COL27A1, SLIT2, NPHS2, DENND1A, ERG, TGFBR3, LRRC4C, PSORS1C2, ANKRD26P3, GRIK1, NRG1, GALNT17, CTNND2, STX8, E2F5, MAGEB10, LOC645177, DCAKD, TNP2, MYLK4,
RBFOX1, TRAPPC9, LOC388210, ST6GALNAC3, CPVL, MUC22, PTCHD1-AS, CPE, ITPA, NIN, KSR2, ARHGEF12, CADM2, MUC21, SYN3, SLC6A6, ZBTB20, CRACD, CPNE4, AACS, RIN2, BABAM2, ARHGEF3, TRIM26, ASB3,
OXCT1, APOM, DNAAF4, KCNB1, A2ML1, PLXNA2, TPP2, CNTN6, ANO2, ROBO2, OSBP2, IL6, NCF4, EPHA6, LOC158435, RPS6KA1, ARHGAP17, PPP3CA, ZFP69, IL7, RAB3B, HNRNPLL, RRP1B, ALK, GFI1,
AGBL1, KDM4C, GRIK4, GIMAP1-GIMAP5, DSCAML1, TENM4, NMT1, CENPM, AGPAT1, RSPO2, ASPA, TTC17, RALBP1, LOC253573, ATP8B4, DOCK2, SORBS2, SEC23B, USP8, ITGAV, MECOM, NQO1, DNM3, LRRK1, LINGO2,
UNC5B, PTGER3, CTNNA2, ICAM3, PDZD2, CDH11, TTYH2, HAPLN1, COL25A1, PAK5, TAFA1, MXD1, HDGFL3, DIAPH1, CYB5B, LOC440600, KLRB1, DSCAM, STK39

Set: multiple sclerosis
A demyelinating disease that involves damage to the fatty myelin sheaths around the axons of the brain and spinal cord resulting in demyelination and scarring. (Human Disease Ontology, DOID_2377)
Link: http://jjwanglab.org/gwasdb/gwasdb2/gwasdb2/go_trait/DOID:2377
